Disease: combined oxidative phosphorylation deficiency 45
Species: Xenopus tropicalis
Database: Alliance of Genome Resources disease annotations
Description: A combined oxidative phosphorylation deficiency that has material basis in homozygous or compound heterozygous mutation in the MRPL12 gene on chromosome 17q25.3.
Identifier: DOID:0112113
Synonyms: COXPD45; MRPL12-RELATED CONDITION
Parent terms: is a autosomal recessive disease; is a combined oxidative phosphorylation deficiency
Evidence codes: IEA electronic annotation

Associated genes (1):
- mrpl12 (mitochondrial ribosomal protein L12): implicated via orthology, IEA based on MRPL12 (Hsa)
